# TG(20:5(5Z,8Z,11Z,14Z,17Z)/22:0/22:6(4Z,7Z,10Z,13Z,16Z,19Z))

Organism: Homo sapiens
Source: Harmonizome dataset HMDB Metabolites of Enzymes
Set type: metabolite
Association: protein-metabolite associations by manual literature curation
Measurement: association by literature curation

Genes (34):
PNLIPRP2, LIPC, PNPLA3, PNLIP, APOA4, CEL, APOA1, CPT2, MGLL, DGAT1, CETP, APOE, LIPE, MTTP, LPL, APOA5, LIPA, P4HB, CES1, PNPLA4, APOC3, SLC27A1, PNLIPRP1, PLB1, CD36,
CPT1B, MOGAT3, APOB, LIPG, MOGAT2, DGAT2, CPT1A, LIPF, MOGAT1

Link: http://www.hmdb.ca/metabolites/HMDB55707
